Organism: Homo sapiens
Source: Harmonizome dataset DisGeNET Gene-Disease Associations
Set type: disease
Association: gene-disease associations curated from genetic association studies
Measurement: genetic association by data aggregation from genome-wide association and other genetic association studies

Genes (29):
- MAPT (microtubule associated protein tau)
- PNOC (prepronociceptin)
- MECP2 (methyl-CpG binding protein 2)
- PSEN1 (presenilin 1)
- HTR7 (5-hydroxytryptamine receptor 7)
- IL1B (interleukin 1 beta)
- BCL2 (BCL2 apoptosis regulator)
- MICU1 (mitochondrial calcium uptake 1)
- IL1RN (interleukin 1 receptor antagonist)
- SIGMAR1 (sigma receptor chaperone 1)
- TLR4 (toll like receptor 4)
- PRKN (parkin RBR E3 ubiquitin protein ligase)
- POR (cytochrome p450 oxidoreductase)
- HMOX1 (heme oxygenase 1)
- APOD (apolipoprotein D)
- GRIA1 (glutamate ionotropic receptor AMPA type subunit 1)
- PDE1B (phosphodiesterase 1B)
- VEGFA (vascular endothelial growth factor A)
- TH (tyrosine hydroxylase)
- APP (amyloid beta precursor protein)
- SYP (synaptophysin)
- SLC17A6 (solute carrier family 17 member 6)
- KL (klotho)
- TRH (thyrotropin releasing hormone)
- CAMKMT (calmodulin-lysine N-methyltransferase)
- NF1 (neurofibromin 1)
- SLC17A7 (solute carrier family 17 member 7)
- HTR1A (5-hydroxytryptamine receptor 1A)
- ACHE (acetylcholinesterase (Yt blood group))

Set: Learning Disturbance
Link: https://www.disgenet.org/browser/0/1/0/C0751263
